Organism: Homo sapiens
Source: Probes & Drugs

Targets (82):
- ADRA1A (adrenoceptor alpha 1A): biochemical pActivity 4.86
- ACHE (acetylcholinesterase (Yt blood group)): cellular pActivity 6.4
- PTGS2 (prostaglandin-endoperoxide synthase 2): biochemical pActivity 4.77
- FYN (FYN proto-oncogene, Src family tyrosine kinase): cellular pActivity 5.44
- ADRB3 (adrenoceptor beta 3): biochemical pActivity 5.03
- BLM (BLM RecQ like helicase): biochemical pActivity 4.25
- RECQL (RecQ like helicase): biochemical pActivity 4.55
- ALOX15 (arachidonate 15-lipoxygenase): biochemical pActivity 4.55
- NR1I2 (nuclear receptor subfamily 1 group I member 2): cellular pActivity 4.93
- ESR2 (estrogen receptor 2): agonist, antagonist, modulator; biochemical pActivity 8.0; cellular pActivity 6.58; drug target
- NR1H4 (nuclear receptor subfamily 1 group H member 4): biochemical pActivity 4.94
- ADORA2A (adenosine A2a receptor): cellular pActivity 5.8
- DRD2 (dopamine receptor D2): biochemical pActivity 6.02; cellular pActivity 6.17
- HTR2B (5-hydroxytryptamine receptor 2B): biochemical pActivity 6.77; cellular pActivity 6.65
- ADRA1B (adrenoceptor alpha 1B): biochemical pActivity 5.7
- NPSR1 (neuropeptide S receptor 1): biochemical pActivity 4.8
- CYP2C9 (cytochrome P450 family 2 subfamily C member 9): biochemical pActivity 4.6; cellular pActivity 5.7
- DRD3 (dopamine receptor D3): cellular pActivity 6.04
- LEF: biochemical pActivity 5.2
- TFF1 (trefoil factor 1): binding agent
- OPRK1 (opioid receptor kappa 1): biochemical pActivity 5.73; cellular pActivity 5.99
- HTR2C (5-hydroxytryptamine receptor 2C): biochemical pActivity 5.0; cellular pActivity 6.07
- HTR6 (5-hydroxytryptamine receptor 6): cellular pActivity 6.12
- HRH2 (histamine receptor H2): biochemical pActivity 5.05
- FTL (ferritin light chain): biochemical pActivity 4.7
- KMT2A (lysine methyltransferase 2A): biochemical pActivity 4.75
- PGR (progesterone receptor): biochemical pActivity 5.57
- RORC (RAR related orphan receptor C): biochemical pActivity 4.65
- KCNH2 (potassium voltage-gated channel subfamily H member 2): biochemical pActivity 5.1
- TACR2 (tachykinin receptor 2): cellular pActivity 5.64
- MAPT (microtubule associated protein tau): biochemical pActivity 5.0
- SLC6A4 (solute carrier family 6 member 4): biochemical pActivity 5.57; cellular pActivity 5.58
- NFKB1 (nuclear factor kappa B subunit 1): biochemical pActivity 4.9
- PTPN11 (protein tyrosine phosphatase non-receptor type 11): biochemical pActivity 4.45
- SLC6A2 (solute carrier family 6 member 2): biochemical pActivity 6.33; cellular pActivity 6.55
- GRIN1 (glutamate ionotropic receptor NMDA type subunit 1): biochemical pActivity 5.14
- PLD1 (phospholipase D1): biochemical pActivity 5.38; cellular pActivity 5.07
- SERPINB9 (serpin family B member 9): binding agent
- AOX1 (aldehyde oxidase 1): inhibitor; biochemical pActivity 7.35
- LMNA (lamin A/C): biochemical pActivity 5.68
- SIGMAR1 (sigma receptor chaperone 1): biochemical pActivity 7.42; cellular pActivity 6.36
- ADRA2C (adrenoceptor alpha 2C): biochemical pActivity 6.32; cellular pActivity 6.55
- PMP22 (peripheral myelin protein 22): biochemical pActivity 4.42
- AMPC: biochemical pActivity 6.2
- ADRA2B (adrenoceptor alpha 2B): biochemical pActivity 5.22; cellular pActivity 5.6
- ADORA3 (adenosine A3 receptor): biochemical pActivity 4.61
- CHRM1 (cholinergic receptor muscarinic 1): biochemical pActivity 4.8
- OPRD1 (opioid receptor delta 1): cellular pActivity 5.4
- MTOR (mechanistic target of rapamycin kinase): cellular pActivity 4.63
- ALDH1A1 (aldehyde dehydrogenase 1 family member A1): biochemical pActivity 5.57
- EBP (EBP cholestenol delta-isomerase): biochemical pActivity 9.0
- REP: biochemical pActivity 5.25
- TSHR (thyroid stimulating hormone receptor): biochemical pActivity 4.5
- THPO (thrombopoietin): biochemical pActivity 4.8
- CYP3A4 (cytochrome P450 family 3 subfamily A member 4): biochemical pActivity 5.6
- DRD1 (dopamine receptor D1): cellular pActivity 5.56
- NFO: biochemical pActivity 4.7
- PLD2 (phospholipase D2): biochemical pActivity 5.47; cellular pActivity 5.0
- ADRA1D (adrenoceptor alpha 1D): cellular pActivity 6.16
- PDE3A (phosphodiesterase 3A): biochemical pActivity 5.09
- GMNN (geminin DNA replication inhibitor): biochemical pActivity 4.95
- GPER1 (G protein-coupled estrogen receptor 1): agonist; biochemical pActivity 7.0
- ESR1 (estrogen receptor 1): modulator, agonist, antagonist; covalent; biochemical pActivity 9.5; cellular pActivity 9.15; drug target
- OPRM1 (opioid receptor mu 1): biochemical pActivity 4.77; cellular pActivity 6.12
- HSD17B10 (hydroxysteroid 17-beta dehydrogenase 10): biochemical pActivity 5.1
- FFP: biochemical pActivity 4.25
- C5 (complement C5): biochemical pActivity 6.15
- CYP2D6 (cytochrome P450 family 2 subfamily D member 6 (gene/pseudogene)): biochemical pActivity 4.85
- TP53 (tumor protein p53): biochemical pActivity 4.7
- HLA-A (major histocompatibility complex, class I, A): biochemical pActivity 4.66
- CNR1 (cannabinoid receptor 1): biochemical pActivity 5.4
- HTR2A (5-hydroxytryptamine receptor 2A): biochemical pActivity 6.17; cellular pActivity 5.84
- ADRA2A (adrenoceptor alpha 2A): biochemical pActivity 5.2; cellular pActivity 6.0
- HTR1B (5-hydroxytryptamine receptor 1B): biochemical pActivity 5.9
- KCNH6 (potassium voltage-gated channel subfamily H member 6): biochemical pActivity 7.18
- PHZB2: biochemical pActivity 4.25
- HTT (huntingtin): biochemical pActivity 4.45
- MEN1 (menin 1): biochemical pActivity 4.75
- KDM1A (lysine demethylase 1A): biochemical pActivity 5.68
- UBE2N (ubiquitin conjugating enzyme E2 N): biochemical pActivity 4.8
- CYP2C19 (cytochrome P450 family 2 subfamily C member 19): biochemical pActivity 5.1
- SLC6A3 (solute carrier family 6 member 3): biochemical pActivity 5.3; cellular pActivity 5.78

Compound: RALOXIFENE
